Organism: Danio rerio
Source: ZFIN single-gene phenotypes, by affected structure or process
Aspect: zebrafish anatomy

Genes whose perturbation gives this phenotype (3):
- ctcf (CCCTC-binding factor (zinc finger protein)): (absent) WT + MO3-ctcf ZDB-PUB-110207-26
- thraa (thyroid hormone receptor alpha a): (morphology) WT + MO2-thraa ZDB-PUB-121205-29; (decreased amount) WT + MO2-thraa ZDB-PUB-121205-29
- twist2 (twist2): (position) zf13Tg + MO2-twist2 ZDB-PUB-200423-7

Phenotype: dorsal oblique extraocular muscle
Extraocular muscle innervated by the trochlear nerve.  The dorsal rectus and dorsal oblique muscles have overlapping insertions at the scleral-corneal junction on the dorsal side of the adult eye, though they have distinct insertion sites in 5dpf fish.   The dorsal oblique originates separately from the rectus muscles. The unsegmented paraxial head mesoderm contributes to the dorsal oblique muscles.   All the oblique extraocular muscles originate together from the anterior ethmoid plate.
Identifier: ZFA:0000738
Synonyms: dorsal oblique extraocular muscles; superior oblique muscle
Parent terms: is a muscle; part of extraocular musculature
